Encephalitis, Viral
Homo sapiens, Harmonizome dataset HuGE Navigator Gene-Phenotype Associations

An encephalitis that involves inflammation of the brain caused by viral infection. (Human Disease Ontology, DOID_646)

Set type: phenotype
Association: gene-phenotype associations by automated GWAS curation
Measurement: genetic association by text-mining

Genes (7):
- CCL2 (C-C motif chemokine ligand 2)
- ANPEP (alanyl aminopeptidase, membrane)
- SCN1A (sodium voltage-gated channel alpha subunit 1)
- IL17F (interleukin 17F)
- IFNG (interferon gamma)
- RFC1 (replication factor C subunit 1)
- IL10 (interleukin 10)
